GO term: thyroid-stimulating hormone signaling pathway
Species: Sus scrofa
Database: Gene Ontology annotations
Description: A G protein-coupled receptor signaling pathway initiated by thyroid-stimulating hormone (thyrotropin) binding to its receptor on the surface of a target cell, and ending with the regulation of a downstream cellular process, e.g. transcription.
Identifier: GO:0038194
Synonyms: thyrotropin signaling pathway; TSH signaling pathway
Parent terms: is a G protein-coupled receptor signaling pathway
Aspect: biological process
Evidence codes: IEA electronic annotation; ISS sequence or structural similarity

Genes annotated directly (1):
- TSHR (thyroid stimulating hormone receptor): involved in, IEA; ISS
